Organism: Saccharomyces cerevisiae S288C
Source: Saccharomyces Genome Database phenotype annotations

Genes whose perturbation gives this phenotype (2):
- ENA1 (Na(+)/Li(+)-exporting P-type ATPase ENA1): null, classical genetics PMID:16879429
- PHO80 (Pho80p): null, classical genetics PMID:20429018

Phenotype: metal resistance: decreased (sodium chloride)
Parent terms: is a metal resistance: decreased
